Organism: Homo sapiens
Source: Harmonizome dataset GO Biological Process Annotations 2025
Set type: biological process
Association: gene-biological process associations from curated gene annotations
Measurement: association by literature curation

Genes (12):
CYP1A2 CYP4A22 CYP2C19 CYP4F11 CYP4F2 CYP1B1 CYP1A1 CYP4F3 CYP2C8 CYP2U1 CYP4A11 CYP2C9

Gene list: omega-hydroxylase P450 pathway
The chemical reactions and pathways by which arachidonic acid is converted to other compounds initially by omega-hydroxylation. (Gene Ontology, GO_0097267)
Link: http://amigo.geneontology.org/amigo/term/GO:0097267
